# Temporomandibular joint osteoarthritis

Organism: Homo sapiens
Source: DisGeNET, all sources
Class: Disease or Syndrome

Score below 0.1, mostly text-mined (32):
IL1B, ESR1, HIF1A, VEGFA, BMP2, RUNX2, CD68, CCR5, DMP1, DNMT3B, ESRRG, IL6, IL17A, LEP, SMAD3, MMP1, NPAS2, MAPK3, CCL2, CCL20, SSRP1, TGFB1, TNF, GDF5, TNFSF11,
PER2, SETD2, CHST11, IL22, HES5, MIR140, HOTAIR

UMLS: C4552513
